Organism: Saccharomyces cerevisiae S288C
Source: Saccharomyces Genome Database phenotype annotations

Genes whose perturbation gives this phenotype (11):
- CLN3 (cyclin CLN3): overexpression, classical genetics, alpha-factor (10-7 M), integrants that contain 8 copies of DAF1-1 fail to undergo a transient arrest at concentrations that PMID:3062366
- ELO2 (fatty acid elongase ELO2): null, classical genetics, α-factor (20μg/ml), unable to arrest in the G1 phase of the cell cycle in the presence of α-factor (bar1 mutant backgrou PMID:28745545
- ELO3 (fatty acid elongase ELO3): null, classical genetics, α-factor (20μg/ml), unable to arrest in the G1 phase of the cell cycle in the presence of α-factor (bar1 mutant backgrou PMID:28745545
- FAR1 (cyclin-dependent protein serine/threonine kinase inhibiting protein FAR1): null, classical genetics PMID:2147873; null, classical genetics, display little or no arrest, reentering the cell cycle immediately upon exposure to pheromone PMID:12588993
- FUS3 (mitogen-activated serine/threonine-protein kinase FUS3): null, classical genetics PMID:1946350; unspecified, classical genetics, cells continue to bud in the presence of high concentrations of pheromone PMID:2406028
- GPA1 (guanine nucleotide-binding protein subunit alpha): reduction of function, classical genetics, no shmoo formation or agglutination in response to mating pheromone PMID:2494429
- STE11 (mitogen-activated protein kinase kinase kinase STE11): null, classical genetics PMID:16337230; null, classical genetics, alpha-factor (6μM) PMID:31940256
- STE20 (mitogen-activated protein kinase kinase kinase kinase STE20): null, classical genetics PMID:1464311
- STE4 (G protein subunit beta): conditional, classical genetics, elevated temperature (34°C) | alpha-factor PMID:6993497
- STE50 (Ste50p): reduction of function, classical genetics, α-factor (2μM), ~4.5-fold greater pheromone-resistant growth than the WT control PMID:30650049
- STE7 (mitogen-activated protein kinase kinase STE7): reduction of function, classical genetics PMID:8131746

Further genes annotated to more specific terms (5):
SIR3, SIR4, STE12, STE2, STE5

Phenotype: pheromone-induced cell cycle arrest: absent
Arrest of the cell cycle that occurs in response to the presence of mating pheromones from cells of the opposite mating type.
Child terms with annotated genes: pheromone-induced cell cycle arrest: absent (WHWLQLKPGQPMY) (7)
